molybdopterin cofactor metabolic process (GO:0043545)
Homo sapiens, miEAA, GO Annotations indirect mature

microRNAs (75):
hsa-miR-1226-3p, hsa-miR-1273h-5p, hsa-miR-1323, hsa-miR-143-5p, hsa-miR-149-3p, hsa-miR-152-5p, hsa-miR-182-3p, hsa-miR-1911-3p, hsa-miR-204-3p, hsa-miR-215-3p, hsa-miR-218-2-3p, hsa-miR-24-3p, hsa-miR-25-5p, hsa-miR-30b-3p, hsa-miR-3160-3p, hsa-miR-3192-5p, hsa-miR-3194-3p, hsa-miR-326, hsa-miR-330-5p, hsa-miR-335-5p, hsa-miR-3662, hsa-miR-3689a-3p, hsa-miR-3689b-3p, hsa-miR-3689c, hsa-miR-377-5p,
hsa-miR-383-3p, hsa-miR-3944-5p, hsa-miR-4284, hsa-miR-4314, hsa-miR-4320, hsa-miR-4455, hsa-miR-4487, hsa-miR-4537, hsa-miR-455-3p, hsa-miR-4646-5p, hsa-miR-4667-3p, hsa-miR-4668-5p, hsa-miR-4728-5p, hsa-miR-4733-3p, hsa-miR-4747-5p, hsa-miR-4793-3p, hsa-miR-490-3p, hsa-miR-514a-5p, hsa-miR-5186, hsa-miR-5196-5p, hsa-miR-526b-5p, hsa-miR-541-5p, hsa-miR-548o-3p, hsa-miR-550b-2-5p, hsa-miR-558,
hsa-miR-5691, hsa-miR-597-3p, hsa-miR-6086, hsa-miR-619-5p, hsa-miR-6499-3p, hsa-miR-6506-5p, hsa-miR-6516-5p, hsa-miR-658, hsa-miR-6743-3p, hsa-miR-6773-3p, hsa-miR-6779-5p, hsa-miR-6780a-5p, hsa-miR-6785-5p, hsa-miR-6799-5p, hsa-miR-6804-5p, hsa-miR-6805-3p, hsa-miR-6854-3p, hsa-miR-6865-3p, hsa-miR-6879-3p, hsa-miR-6883-5p, hsa-miR-7-5p, hsa-miR-7106-5p, hsa-miR-7703, hsa-miR-7851-3p, hsa-miR-8069
